PD230105
Homo sapiens, Probes & Drugs

Targets (5):
- KMT2A (lysine methyltransferase 2A): biochemical pActivity 5.0
- MEN1 (menin 1): biochemical pActivity 5.0
- POLB (DNA polymerase beta): biochemical pActivity 4.65
- RORC (RAR related orphan receptor C): biochemical pActivity 4.45
- TGR: biochemical pActivity 4.6
